# muscle cell of abdominal 6 ventral oblique muscle 2

Organism: Drosophila melanogaster
Source: FlyBase phenotype annotations (phenotypic class, or the anatomical structure affected)

Any muscle cell (FBbt:00005074) that is part of some abdominal 6 ventral oblique muscle 2 (FBbt:00058689).

Genes whose perturbation gives this phenotype (2):
- insc (inscuteable): insc<3> PMID:7615665
- rho (rhomboid): rho<5> PMID:8426233

Identifier: FBbt:00000883
Synonyms: A6 VO2 cell
Parent terms: is a muscle cell of A1-7 ventral oblique muscle 2; is a abdominal 6 ventral oblique muscle cell; part of abdominal 6 ventral oblique muscle 2
